# absent kidney epithelial cell primary cilium

Organism: Mus musculus
Source: Mouse Genome Informatics, Mammalian Phenotype annotations of single-gene genotypes

absence of non-motile cilia on cells of the renal tubule or collecting duct

Genes whose perturbation gives this phenotype (2):
- Cep290 (centrosomal protein 290): Cep290<Gt(CC0582)Wtsi>/Cep290<Gt(CC0582)Wtsi> PMID:26301811
- Sdccag8 (serologically defined colon cancer antigen 8): Sdccag8<em1Lji>/Sdccag8<em1Lji> PMID:35503560

Identifier: MP:0020384
Parent terms: is a abnormal kidney epithelial cell primary cilium morphology
